SG in primary visual cortex
Homo sapiens, Harmonizome dataset Allen Brain Atlas Prenatal Human Brain Tissue Gene Expression Profiles

Set type: tissue
Association: gene-tissue associations by differential expression of gene across tissues
Measurement: gene expression by microarray

High expression (1643):
PYY, YWHAG, LOC650157, ADAM2, CST6, OGDH, GABRP, TTTY6B, OR10G4, TTTY14, SURF6, DENND6A, SSTR4, TNNI1, NXPH4, MIER3, CLDN9, SCN4A, ADAMTSL4-AS1, NR0B2, C4orf50, LINC00668, ASPDH, TET2, MISP,
PRR25, KRTAP19-2, UCP3, HOXC6, MOGS, OR1E1, KRT78, SEC24C, ZBTB7B, PCDHGA8, SLC66A1, NES, UQCRQ, CCDC187, ADIPOQ, REXO1L1P, TRIM42, OR5D16, HLA-DQB1, TEX46, CAGE1, APOC3, INPP5B, NAT16, PARD6G-AS1,
TCEAL5, SFN, LRRC52, PZP, MRPL36, FRAT1, IL18RAP, PLPPR2, RDH5, SCUBE1, LOC391322, SLC35G5, GLB1L2, S100A3, RGS21, MYH7B, INTS9, ADGRE3, MIR646HG, LINS1, IL37, DGCR8, CRX, LOC284648, FAM13A-AS1,
GCNA, ZNF33A, PGR, LAX1, TCF21, CAMP, FAM89B, CSH2, TAS2R1, ITFG2, IL21R, CSN1S2AP, LOC100289143, TNS3, TDRD6, LOC100131785, DMRTC2, C16orf96, YEATS2, RPS27, SUDS3, SNORA70, IFNL1, LINC02145, NEU3,
MIRLET7BHG, PIGL, SPINK5, MAN1B1-DT, PIWIL3, LINC02880, LINC01249, METTL22, NRG2, ZNF843, NOP10, KPRP, DYRK1B, STMP1, FBXW10B, OR1F1, SLC4A1, OR5M9, GPATCH4, POLR2F, KRT74, OSGIN1, GPR3, TSR1, NRBF2,
CYP4Z2P, LOC100132705, PDZK1IP1, SULT1C3, ZSCAN29, TMEM273, NFKBIZ, KNCN, LENEP, CD1A, DARS2, COA1, PANX2, C9orf57, DEFA4, LINC01096, MYCNOS, SPANXN2, IL1RAPL2, PPBP, CYTH3, CCDC149, SAA4, RRN3P2, RNF181,
LOC100287852, CARM1, WFDC13, LAT, H4C12, PXYLP1, MIR124-1HG, USP32P1, WDR72, TOR1AIP2, CDH19, ZNF620, COL26A1, TERT, LOC645166, GPX1, RNF168, LOC100130507, LARGE2, BEST2, PLGLB2, LRTM3, OR11H1, SPMIP3, HIPK3,
SIRPG, SUPT4H1, OR10H4, CELA2A, PIK3AP1, YTHDC1, GPR63, OR5M3, FOXP4, TANC2, DHX34, ZNF436-AS1, FLJ33534, PLEKHG7, CYP3A4, C19orf53, MAP4K1, RPL11, ATF6B, KATNAL1, HBD, KIFC2, WDR97, RPL24, RPL27A,
KLRB1, TAS2R31, MRPS22, SREK1, CENPL, C17orf107, ATP7B, TEKT4P2, ROR1, AFDN-DT, ANKRD18DP, SEC22B, ZFP69B, EBLN2, HMGN5, PRSS48, CLUHP3, ATXN3L, LENG9, LINC00174, LINC00260, REDIC1, HSD17B1, ALDH3B1, CD101,
HBBP1, ZNF416, MMP23A, CYP3A5, DYNLT2, FAM225A, ZBED4, DCLK2, GLTP, KICS2, DNAJC5B, IL27, NDUFB7, PM20D1, PDE1B, MAGEE2, SENP1, MGC27382, SFXN2, H4C11, SEC14L3, KRTAP21-2, PATE3, AMBP, GJA8,
LCE3D, ADRA1A, FBXW4, PLG, SSC5D, HCG27, COQ9, H4C7, LOC441204, LY6K, FBXW4P1, TSR2, KBTBD13, SPATA12, GPR20, EIF5B, ACTRT2, KRTAP4-2, CIAO2B, HPX, MAGEB3, LYG2, CYP3A7, CRACR2A, KIF1C,
TMEM258, ZNF571, MYRFL, EGR3, GCKR, SLC43A2, JCHAIN, SERPINA11, ADAMTSL1, LOC283701, NSRP1, NDUFA2, PCDHGB6, MS4A15, POLR2A, CHRNA9, GHRL, PHYKPL, ITGB6, SEPTIN7P2, APOL4, TIMCCP1, FOXD4, IL38, RREB1,
ZNF765, HBE1, CD209, C6orf15, LOC149351, OR10W1, FIMP1, CASP16P, LAMC2, HBM, PRR23B, SARM1, CBARP, KRT12, SAA2, KCNT1, WFDC5, DIO2, ARHGEF35, GOLGB1, CRACR2B, AHSP, COL6A6, PIM2, H2AC19,
C16orf90, CA5A, RELN, CD1C, RBP2, LOC401127, ANKRD50, TOMM20L, LOC100130357, RPP21, SLC9A3, PANX3, G0S2, TCP11L2, OR10P1, KRTAP19-1, LENG8, TNFRSF25, SYT16, STX1B, LINC01191, KCNS3, CYP4F2, LOC100190986, ZNF496,
LOC643085, RNF215, NPCDR1, KRT1, KLK2, PILRB, GRIP2, ATP8B2, PET100, SCGB1D1, SWSAP1, EME1, TRIM31, AGPAT4-IT1, EXOC3L1, KRTAP12-2, PAQR6, ATP5MC1P5, LOC344593, LMTK2, SPEM2, LINC00619, HRH4, NUDT16, PCDHGC4,
QRFP, MYH14, LINC00926, TIMCC, TAS2R7, CCR7, TOMM22, RCAN3, DBF4B, SCARA5, ATP6V1F, OR51M1, S100A8, OR10G8, GFER, PCYOX1L, BTN2A3P, TEX101, CD2, MTERF4, UMPS, LINC02908, RPLP0, EPB42, DRP2,
RNF222, ZNF264, F10, SNORD14E, CALML6, APOL1, MECOM, DEFB107B, RAX2, GALNT6, SLAMF8, SLC52A3, RHD, NBPF15, LOC100131482, LRRC15, CHAF1A, FCER1A, TOX4, SOAT1, ICOS, TBC1D3F, DNAJC30, PKN2, GYPB,
TP53TG3, ZNF134, PCDH11X, AQP2, SLC25A37, BCL2L2, PRSS50, LEMD2, TNP1, OTOF, CDK11B, SMR3B, FDXACB1, CENATAC, NOP56P2, KRTAP12-4, ADAMTS20, VPS37A, PATE2, ARSI, SYT14, MYO19, SCGB1D2, HBZ, OSM,
TRAM2, LILRA6, ZNF767P, SLC4A11, DYNAP, PIDD1, TEDAR, ATOH7, LSM7, TAS2R50, NCCRP1, CNIH2, GZMH, DEFB1, ICMT-DT, SAP18, ZNF619, ETV3, SCNN1D, KRTAP9-2, IGSF22, GCSAM, GFI1B, CTCF, RAI14,
KRTAP10-11, IFNA4, ARHGEF25, SLC16A12, BAHCC1, RPL13A, FBXL14, PCYT1A, GABPB1-AS1, THRAP3, CYP1A2, PRAC1, BTN1A1, PIAS1, GOLGA8IP, SLTM, ZNF549, ASMT, DCAF12, SUPT6H, RAB13, CSAG1, PLD1, IQCF6, ANP32AP1,
INSM2, ARL4C, NBPF3, AFAP1-AS1, RCVRN, AADACL4, MUC4, SLAMF9, DPT, OLMALINC, SPSB4, ZNF345, CDK11A, SCGB1C1, MAX, PGF, LOC90834, LOC441601, C6orf132, NFKBIB, TAGLN, ADCY10, ALOX12, CCL13, SLC14A1,
ITIH4, NBR2, BLVRB, ZSWIM3, ZBTB48, IL20RB, MNAT1, FMOD, TRIM3, TTC16, MYOZ3, GABRQ, ANKRD19P, CELA1, ANKRD33, SLC45A3, CLDN4, TNFRSF6B, CYP2C18, NAPB, CGB2, FUT7, LBH, STARD6, AGER,
FUT6, ESF1, H2AC8, ATP5ME, DCUN1D3, DPM3, WBP1, RNU12-2P, LTB4R2, ELP6, OR4M1, ADRA2C, SERHL2, ANAPC15, PTRH2, OR1D4, TLR9, ZSCAN10, HBB, AVP, SAMD10, TAS2R46, LGALS4, SLC12A3, ACIN1,
FMR1NB, GAB2, ZNF283, OR6C76, ODAM, CCDC141, ZNF705D, S100P, TRIM15, SLC35G1, CCR3, CNTRL, NDUFB11, METTL14, PTCRA, LCLAT1, FGD3, SPAG11B, ADAM12, GDF11, BCL2L12, TMEM154, HBA1, ATP8B4, LOC100288560,
FOXD3, SH2D3A, ASB9, LOC441728, XCR1, MIAT, ZNF610, ZBTB8OSP1, S100A12, UBL4B, ALAS2, OR8J3, MEG3, ZNF627, ABCC13, UBTFL1, OR8I2, PODN, HCLS1, SLC22A13, XKR5, RXRA, IBA57, S100A14, OR4D2,
CSNK2A3, MGC15885, GOLGA6L9, ERVW-1, SLC22A31, SAMD4A, OPN1LW, UAP1L1, TCAM1P, NFAT5, WFIKKN2, ZNF550, PPP1R3B, ATP5MF, RAB38, TRIM10, PXDC1, TRIM41, OMD, ELN, ASTE1, NBPF10, BPI, H2BC8, KRTAP5-6,
LOC440173, IGF2, EDN2, GRPEL2, SPCS3, SPATA31E1, PIK3R2, TP53INP2, LOC401052, POLDIP3, CRB3, VAMP5, LUC7L2, KIAA1210, SNRPD2, C22orf46P, LEKR1, SEMA4C, CADM4, ZNF682, ZSCAN21, SLCO2A1, SLC6A20, LPAR1, ZNF772,
DDX46, TSPAN5, RNASE7, OR8A1, OR13J1, NDNF, IGF2-AS, ARHGEF5, CACTIN, FOXE3, POLE3, NOL10, ZNF480, FSCB, GPHA2, UNK, NLGN3, PRSS36, CKAP4, C3P1, CHD6, TMEM200C, VWA2, RGPD8, NRG4,
SGCA, XAGE3, NBPF11, H4C14, GAFA1, NR2C1, NBPF22P, POU2F1, FCN3, RUSF1, SERTAD2, LINC01278, TMIGD1, FOXD2, TMEM236, ATG4D, ANP32B, H3-4, ZNF385A, CLEC1B, NBPF8, RETN, LOC284825, TRPM5, FABP1,
MS4A7, CD28, PPY, SLURP1, SOBP, EN1, EPM2AIP1, MAP2K3, KCTD2, LILRB2, SAFB, H2BC7, SCN8A, MYH6, SNX29, ARL4D, MELTF, ZNF407, NPAS1, ANP32A-IT1, PLA2G2C, LILRB5, GPD1, BMP15, ZNF444,
C7, DVL2, TMSB10, AIM2, SP100, GJA3, WDFY4, PPP1R14A, MAML2, C1orf116, CD226, CBY3, MYO1B, HHATL, PLEK2, LOC100131294, OR14C36, AADACL3, FLYWCH2, STX16, ARHGAP11B, HBQ1, C22orf39, LRP5L, F13A1,
ZFP14, ANP32A, TCN1, PDCD6, S100A9, CHRNB3, GMFG, DDR2, OR52A1, CTAG1B, XYLT2, MUC20, ZNF585B, ARID3C, ANXA13, CBX2, PLN, TIPARP, MAPK8, SOX7, ZNF382, WNT3A, BRINP2, RGS8, SMG1P7,
ZNF433, SLAMF7, TRERF1, RANGAP1, GRXCR2, GOLGA6L2, EGFL8, LOC493754, MLPH, CPM, CARD9, DDX17, VIPR1, LYVE1, LOC100289026, RNASE1, RPP25, LYSMD1, BRI3, CASQ2, CCDC154, PLAGL2, ANP32D, RMP64, TNS1,
SLC38A8, IGSF9B, C1QTNF7, TRAPPC2B, MTSS1, PSMA7, JPH2, MYLK3, LGALS2, ZNF70, USP49, FOSB, MAP4, ZNF677, NCF1, AVIL, BCL2L15, GALR2, SEPTIN7, CNBD2, TPT1-AS1, SLC35B2, ZKSCAN5, TMEM201, TNIP3,
MUL1, TBX3, DEFB126, TMEM14EP, PRDX3, SLC5A3, MTR, SACK1A, P3H3, IL12B, PLA2G2D, GPR78, EVX2, ZEB1, YPLR6490, BMF, NTN3, GPR18, KMT2D, ZNF841, OGN, LOC442572, H2BC5, ITGAL, TBX19,
CD200R1, FGD2, FAM223A, ZNF536, KLKB1, COL15A1, FAM186B, HEMGN, H4C6, CD34, HTR6, VASH1, LINC00515, CRTAM, NOS1, OR10A4, POLM, IL10, E2F4, TMEM255B, PDE4DIP, DNASE1L2, ZNF273, SND1-IT1, DCDC1,
KCNK7, PPP1R2, NOC2L, NMBR, LINC00342, ADI1, ZBTB12, OR3A3, LOC653513, MS4A6A, PLCXD2, NDUFA11, PCDHB12, KRTAP10-5, KISS1R, GTSF1, FAM135B, TIMM17B, MXD4, MCMDC2, LOC389033, H4C5, ANKRD13C, YLPM1, CISD2,
FITM2, KCNJ3, BRWD3, ZRSR2, CXCL13, POMP, SH3PXD2A, THSD7B, BMS1P1, H2AC1, SPX, SLC22A15, PXN, OCEL1, NFE2, UGT2B7, CRACD, RSAD1, C20orf204, MBNL3, SLC37A3, RHBDL1, DIS3L2, LINC01089, SULT1E1,
CRADD, BCAR4, GPANK1, SRRM2, SECISBP2L, FHIT, DYRK1A, RBMXL3, PIP5K1P1, CTSF, TSHB, H2BC26, RELT, H2BC6, TBKBP1, AKAP7, RPS10, FBXO40, ODAD4, EGR2, TENT5C, UMOD, CFH, FOXI1, SDR16C6P,
POLR2J4, ACTL9, ARSA, EMP1, RPS6, CYB561D1, SPPL2C, LOC643438, TGFB3, C20orf181, ZNF324, SLC28A3, MPZL2, ZNF579, CYP1B1, GLIS3-AS1, NUPR1, CNOT6, GEMIN7, MAFIP, NDUFS5P2, MGP, ACTG2, ZNF519, TEN1,
LCE1A, TNRC6B, PTPN1, KRTAP13-2, CCL14, ABT1, MAD1L1, RIC1, LNPEP, NKAPL, PTGDS, STH, HINT2, ALDH1A1, H2BC9, PLCG1, FAM9B, UPK3B, YY2, CDC42EP1, ERC2-IT1, CD7, MAP3K3, CALCOCO1, KIF19,
CRABP2, KIR3DL1, PDP2, ANGEL1, MAGEC1, KRTAP9-4, PSMC3IP, LUM, DSP, SNHG7, TRMT112P6, TMA7, LRRFIP1, PTGIR, SRPX2, SLC13A4, SPEN-AS1, IL17RE, TOM1, ZNF699, POU5F2, COL3A1, DOCK11, AKAP17A, LOXL2,
COX6A1, CXCL3, NYNRIN, C4BPA, LINC01599, SIGMAR1, HBA2, MUSTN1, CAPN8, ZNF846, COL13A1, ATXN7, POLE, ZNF641, LSM12, SPEM1, KRT3, SLC10A2, GOLGA8J, COL1A1, PARL, LOC728470, BMP3, ATP8B3, CCDC42,
ANP32BP1, LRMDA, INIP, PRPH, CCDC3, ZBED5, ASMTL-AS1, SLC6A16, TBX15, ITGAM, SLC26A1, LINC01465, USPL1, MRC1, ZNF663P, GPX5, OR2B11, NPIPB15, DORIP1, PPM1F, TMEM132D, ANTXR1, ZNHIT6, CADM3, HDGFL2,
OR10G7, PTGS1, XAGE2, CASP4, VNN2, ST6GALNAC2, CTNND1, CYGB, FAM25C, H2BC10, MYOZ1, PCBP1-AS1, FABP4, DMP1, AXDND1, PLCD4, HNRNPL, ACKR1, ID3, MRPL2, ITGB1BP2, RTL3, MYMK, SCGB2A2, PRG2,
PCDHGB3, NXPH2, FLJ30679, COL18A1, TAB3, NHLRC3, CNPY2, MRPL54, LINC00917, SH3BGRL, CDKL3, BMP5, F2, PCP2, HAUS6, INHA, PIN4, RHOF, FFAR1, HIGD1B, KCNK5, ARHGAP11A, UTS2R, CCDC174, NKG7,
JOSD1, CCDC61, LOC554207, RPL9, GSTCD, ZG16, GOLGA6L1, AMY2A, NIBAN1, OR2M3, IGSF23, PLCG2, ABCA9, LEAP2, TWIST1, PTPRCAP, UGT2B28, SLK, SMYD4, AVPR1A, GOLGA6L5P, SBF1P1, KCNE4, DEFB123, H3C12,
CYLC1, AIFM2, DEFB128, DSPP, CDKN1A, MAL, FAM162B, SEC31B, HELT, OR51E1, TRABD2B, MOSPD3, H2BC13, TRPV1, CPB1, AMY1B, ITIH2, TEKT4, FRAT2, MTX3, MBNL1, ANGPT2, SPDYC, JARID2, CAVIN4,
CSF3R, INTS4P2, MAS1, IP6K2, PRR15L, KRT85, SCGB3A1, LRRC8E, LINC00670, SLC34A1, BCL2L11, JMJD7-PLA2G4B, H3C4, FOXC1, SNAI1, PMS2P3, CLEC2B, LSM5, UGT3A2, TPP2, SYNGAP1, TOMM5, TPT1, HMGB3P30, ILF2,
CD3E, NCK2, PDGFRB, KLK8, MFN2, PRB3, LOC645195, GYPA, IL5, CEACAM19, STARD7-AS1, ATP5MC2, RAB17, SCP2D1, CRCT1, ZNF529, ISX, DYNC1LI2, NAPSB, STK4, CREB3L2, MAF, LSMEM1, LLPH, MYOC,
LINC00310, CEACAM1, CPN1, DCDC2B, KIR3DL3, AMH, APOBR, FBN1, STAC2, RAB37, USP47, LOC100128775, COX5B, OTUD3, CTAGE6, CCDC9B, UCP1, IMP3, TOB1, RUNX2, CCL15, PLD5, DAB2, SLCO6A1, ADAMTS16,
ANO1, ARX, CD163, COL1A2, TMEM238, HMOX1, CCDC68, ASXL3, FRYL, MSX1, GKN1, ZNF614, PPM1L, RPL23AP32, ANKK1, LOC729915, ZNF493, KIF13A, ANKRD13A, ACP5, REPS2, FAM76B, SLC14A2, CCL27, FAU,
CSNK2A1, DEFB124, ACTA2, KRT16P2, YOD1, ZNF594, LOC100132356, RHO, CDH23, LY96, ZNF676, SERPIND1, IRS1, DYNLT1, EHF, PDCL3, CRIPTO, TPBG, KIN, CCAR1, HPD, RPL32P3, EYA1, TAS1R1, RPL34,
GGCX, CSH1, KRTAP6-3, CIRBP, ADRB1, GPR6, MED30, TCL1B, PTCHD4, DLX6, IRF6, GABRR1, ZNF813, HOXC5, NEFH, JRK, GDPD3, AFG2B, MRPL27, PP14571, HGS, TSPAN9, KIAA1328, APCDD1, CHST13,
GIGYF2, BSPRY, VGLL2, PCDHB17P, KRTAP10-9, L1TD1, SMG6, MRPL52, IFNA16, EME2, XAF1, PRAMEF7, REX1BD, PPP1R35, MYH3, DERL2, FGR, CCT8L2, ANP32CP, TBATA, CAPN5, CD5L, LBP, MARCO, SESN3,
PTPN11, ZNF256, CEP164, TBC1D2, COPZ2, DDX11L2, SLC16A3, SPATA31D3, TGM2, CBLN1, H2AC15, GPIHBP1, OR5B21, DCP1A, ALDH1A3, RPS10P7, ZNF680, DIRC1, PXDNL, H2BC17, CDH5, ALAD, TTC39B, ZNF600, ACP1,
LARP1BP1, C6, TMEM272, TBXA2R, TNFSF13B, HDAC8, TAOK1, PGM5, COL4A1, TMEM132C, NR2E3, MROH3P, OSR1, PRSS8, MRPL47, ALPK3, COX17, RPS9, ZNF692, MRPL46, VAX1, RNF20, DNAJB7, PURG, CABP4,
PCDHGA3, SLC38A6, GABPB2, VCF1, ZNF704, RPA4, LHX6, CEACAM7, IL12RB1, GOLGA2P3Y, SLC43A1, ERBB4, KRTAP5-10, UPK2, ZNF174, SYT2, PPP6C, EPOP, SRSF10, HOXD9, LCE5A, MGC24103, DPPA5, LVRN, DCST1,
SPRR3, KLF17, ASB16-AS1, FAM47A, OR52K2, EPSTI1, ZNF780B, TNFRSF8, ROBO4, LCN9, ACER2, SLCO5A1, AURKAIP1, ZNF681, GJA4, PCNT, HERC2P4, MAD2L2, IL18R1, CTSK, MRPL21, RNF214, ZAR1L, MYL4, GRN,
TMEM213, CCR9, H2BC4, BAZ2A, H2BC14, RIPPLY2, FBXO43, LAGE3P1, HSD17B8, PRRX2, MYL10, OR2T2, RASAL2, LTB, CLIC3, GATA3, PIGH, RIPOR2, C16orf89, SOX2-OT, HMGXB4, AOC3, CFHR3, COLEC12, IGLL1,
LGALS9, MSX2, KERA, CYP2D7, TCEAL8, TEX19, A2ML1, OTUD7A, TAB2, HFE, RRBP1, SCGB1D4, MDM2, IGIP, PIEZO1, CARMN, OXER1, ZNF705A, PIN4P1, TLR10, DGCR5, FSTL4, ZBED11, MAB21L2, OS9,
SPNS3, ZNF618, RBP1, XAB2, POU2AF1, CHCHD2, XIRP1, CCDC13, C11orf86, MMP13, BEND3P3, CSAD, ZNF84, NDUFS5P7, CASC3, IP6K1, ZNF141, USP36, RNF122, NMS, OR1L4, H2AC12, IL15RA, S100A4, BEST4,
POLR2J, CTRL, HIGD2B, LAD1, IPO13, RALGAPB, LIPI, PURB, MBLAC2, CLIC6, TIMM13, DYTN, ANXA9, LINC01116, ZNF223, GZMA, LCN8, SSU72L6, BCL7C, IL3RA, NPPA, TNNI2, COX7B, GALP, TMEM141,
COX14, SSR2, HES2, ELOB, FIBCD1, FBLN2, GIGYF1, KCNG3, LOC730098, UCA1, KLK9, GOLGA1, LAMA3, ZNF576, DPY19L3, FLRT1, ACVRL1, TSSK3, ACKR5, EBF3, COX6B1, KRTAP20-1, H3C15, KCNQ1OT1, GUCY2GP,
LOC145837, H2BC3, ACACA, SLC22A20P, CTRB1, ECSCR, RLIMP3, ESYT1, C19orf67, TIMM8B, GDF15, CA1, PGPEP1, CCL28, LOC100286946, FOXF1, KIAA0319L, PAX8-AS1, TCEAL6, MRGPRF, PABPC5, POPDC2, USP24, APOO, USP35,
FAM110D, PIK3CG, VHL, ZNF280A, HBG1, RNF151, CD1B, ZNF555, CWC15, CITED2, ZCCHC10, SLC6A4, KRT24, COMMD5, SOX1, HCST, ZC3H6, GDNF
